# mitochondrial alanyl-tRNA aminoacylation

Organism: Gallus gallus
Source: Gene Ontology annotations
Aspect: biological process
Evidence codes: IBA biological aspect of ancestor; IEA electronic annotation

The process of coupling alanine to alanyl-tRNA in a mitochondrion, catalyzed by alanyl-tRNA synthetase. In tRNA aminoacylation, the amino acid is first activated by linkage to AMP and then transferred to either the 2'- or the 3'-hydroxyl group of the 3'-adenosine residue of the tRNA.

Genes annotated directly (1):
- AARS2 (alanyl-tRNA synthetase 2, mitochondrial): involved in, IBA; IEA

Identifier: GO:0070143
Parent terms: is a alanyl-tRNA aminoacylation; is a tRNA aminoacylation for mitochondrial protein translation
